Transcription factor: AKAP8L (A-kinase anchoring protein 8 like)
Species: Homo sapiens
Database: ChEA3 tissue library, adipose
Content: genes co-expressed with the factor in samples of this tissue

Co-expressed genes (300):
CLASRP, SCNN1D, KIFC2, RHOT2, HDAC10, TRMT2A, INPP5E, MINK1, DMPK, TMEM175, UCKL1, INTS11, ATG4B, TMEM259, MIB2, IDUA, TYK2, HEXD, SGSM3, TSC2, LZTR1, MED24, EME2, PNKP, PTOV1,
CAPN10, ZNF580, ARRDC1, INPPL1, DNAJC4, GLI4, FCSK, POLRMT, FHOD1, DUS1L, SNRNP70, MED16, DCAF15, DNM2, E4F1, ARHGAP33, ZFTRAF1, TP53I13, TUBGCP6, C1orf159, FBXL6, ATP13A1, PTH1R, LRCH4, ABHD17A,
UBXN6, LMF2, FAM193B, PCED1A, STRN4, BRICD5, NDOR1, NOXA1, TBKBP1, ABCA7, CLCN7, RECQL5, WIZ, EXD3, TEPSIN, MAP3K10, ACAP3, DENND6B, HMG20B, IGSF8, LRSAM1, CCDC154, GAK, SRRT, PIDD1,
DYRK1B, NPEPL1, NPDC1, FHIP2B, STARD3, MAPK8IP3, CPSF1, ZBTB17, ALDH16A1, ULK3, TNK2, RANBP3, PPIL2, GSDMD, SH3GLB2, PARP10, PIGQ, TAB1, STPG3, COQ8B, ZNF692, MZF1, GPS1, MRPL55, LIME1,
SPSB3, SH2B1, RAB11B, SEPTIN5, TRMT1, PLA2G6, TAOK2, AKAP17A, TELO2, FLYWCH1, SLC38A10, FASTK, ZGPAT, RP4-583P15.15, RHPN1, ZNF335, MAU2, CENPT, ENGASE, ZNF467, MADCAM1, SLC75A1, QTRT1, ZDHHC8, LZTS2,
CROCC, RUSC1, CSNK1G2, CTBP1, CEP131, GET4, GGA1, CLUH, OBSL1, RFNG, EGLN2, MXD4, MIIP, PRR14, CORO1B, MLXIPL, CCDC61, NISCH, CACTIN, SIN3B, LRRC45, TOP3B, ZNF513, PIM3, TAF1C,
PNPLA2, PPP1R12C, MED15, GPAA1, ZBTB48, OGDH, MUS81, WFS1, SCRIB, XRCC3, KLHL17, ATP13A2, SUGP1, SELENOO, MAP3K11, CPLX1, APBB3, SF3A2, MBD6, ZNF768, CDK10, SLC27A1, ASPSCR1, SMPD4, SSBP4,
STK11IP, RPS6KA4, GTPBP3, UBALD1, MAP3K6, ZMIZ2, SPOUT1, PFKL, RBM42, LMF1, DAZAP1, STK11, GALT, SIX5, KRI1, GIGYF1, SAP25, TRMU, FLII, CHTF18, DPP7, LEMD2, DGCR2, CRIP2, MED25,
SAMD10, LRFN4, PPP2R3B, INF2, OGFR, FBF1, EGFL7, RHBDD3, ARSA, TBC1D10A, ARAF, GRINA, CXXC1, IKBKG, CPTP, ARHGEF1, MTA1, PIEZO1, NAPRT, PLA2G4B, BAG6, SGTA, NELFA, OSBPL7, TMEM161A,
COL18A1, MTG2, TSC22D4, PCBP4, TCEA2, ZNF865, CCDC106, RBM10, ZNF358, MOGS, ZFPL1, GDI1, PANK4, CDH24, PPP1R16A, WASH2P, MYO15B, PAXX, ZC3H3, AC005077.14, GIT1, RNF208, RUSF1, CORO6, RP11-5A19.5,
CEP170B, PACS2, MAPK11, IGHMBP2, RABL6, PRICKLE4, CRACR2B, ZNF446, FZR1, RNPEPL1, MYL5, KMT5C, FBRS, USP19, RAB40C, MAN2C1, TMUB1, TBC1D17, CRAT, NOC4L, UBE2J2, ZNF775, EPOR, TRPC4AP, NELFB,
ZNF316, FBXW5, TRABD, PTDSS2, WBP2, FURIN, SDR39U1, IMPDH1, INO80E, LYPLA2, CCS, ZDHHC1, CIC, ZNF579, FUZ, AXIN1, ZNF512B, LCAT, MRPL38, OTUD5, MGRN1, WASH6P, HIP1R, BRAT1, ASIC3
